NBPF8 (Homo sapiens): relations recorded in curated interaction databases

NBPF8 interacts with CUL4B (BioGRID) [PMID 28225217]; ESR2 (IntAct) [PMID 21182203]; NEK4 (IntAct/BioGRID) [PMID 25798074]; TRIM25 (IntAct) [PMID 22810585]; UBC (BioGRID) [PMID 23314748]; VIRMA (BioGRID) [PMID 29507755].